microRNA set: negative regulation of triglyceride biosynthetic process (GO:0010868)
Species: Homo sapiens
Database: miEAA, GO Annotations mature

microRNAs (2):
- hsa-miR-30c-5p
- hsa-miR-548p
